Motor Cortex-cluster-PVALB+ COL15A1+ Layer 1-6 GABAergic Neuron
Homo sapiens, Enrichr library Azimuth 2023

Set type: marker genes of a cell type
Resource: https://azimuth.hubmapconsortium.org/

Genes (9):
- ADAMTS5 (ADAM metallopeptidase with thrombospondin type 1 motif 5)
- CNTNAP4 (contactin associated protein family member 4)
- COL15A1 (collagen type XV alpha 1 chain)
- FSTL5 (follistatin like 5)
- GULP1 (GULP PTB domain containing engulfment adaptor 1)
- HTR1F (5-hydroxytryptamine receptor 1F)
- PTHLH (parathyroid hormone like hormone)
- PVALB (parvalbumin)
- TAFA4 (TAFA chemokine like family member 4)
